Organism: Homo sapiens
Source: miEAA, GO Annotations indirect mature

microRNAs (24):
hsa-miR-141-3p, hsa-miR-4747-5p, hsa-miR-555, hsa-miR-4493, hsa-miR-1908-5p, hsa-miR-184, hsa-miR-615-3p, hsa-miR-200b-3p, hsa-miR-26b-5p, hsa-miR-324-5p, hsa-miR-200a-3p, hsa-miR-6787-5p, hsa-miR-26a-5p, hsa-miR-429, hsa-miR-6126, hsa-miR-4745-3p, hsa-miR-200c-3p, hsa-miR-6881-5p, hsa-miR-3622b-5p, hsa-miR-6820-5p, hsa-miR-663a, hsa-miR-1538, hsa-miR-5196-5p, hsa-miR-4747-3p

microRNA set: right ventricular cardiac muscle tissue morphogenesis (GO:0003221)
